# Cancer Stem cell:Venous Blood

Organism: Homo sapiens
Source: Enrichr library CellMarker Augmented 2021
Set type: marker genes of a cell type
Resource: http://biocc.hrbmu.edu.cn/CellMarker/

Genes (96):
- ABCA7 (ATP binding cassette subfamily A member 7)
- ADGRG3 (adhesion G protein-coupled receptor G3)
- AGPAT1 (1-acylglycerol-3-phosphate O-acyltransferase 1)
- ALPL (alkaline phosphatase, biomineralization associated)
- ARF5 (ARF GTPase 5)
- B4GALNT3 (beta-1,4-N-acetyl-galactosaminyltransferase 3)
- BCR (BCR activator of RhoGEF and GTPase)
- BTBD2 (BTB domain containing 2)
- CAPN1 (calpain 1)
- CD24 (CD24 molecule)
- CFAP95 (cilia and flagella associated protein 95)
- CLDN10 (claudin 10)
- CLDN9 (claudin 9)
- CLSTN3 (calsyntenin 3)
- CNKSR1 (connector enhancer of kinase suppressor of Ras 1)
- CRACR2B (calcium release activated channel regulator 2B)
- CRIP3 (cysteine rich protein 3)
- CYP2S1 (cytochrome P450 family 2 subfamily S member 1)
- DDAH2 (DDAH family member 2, ADMA-independent)
- DGCR2 (DiGeorge syndrome critical region gene 2)
- DHRS13 (dehydrogenase/reductase 13)
- EGLN2 (egl-9 family hypoxia inducible factor 2)
- ESPN (espin)
- FAAH (fatty acid amide hydrolase)
- FAM3D (FAM3 metabolism regulating signaling molecule D)
- FKBP8 (FKBP prolyl isomerase 8)
- FLOT2 (flotillin 2)
- FOXA3 (forkhead box A3)
- FOXJ1 (forkhead box J1)
- GBA2 (glucosylceramidase beta 2)
- ITM2C (integral membrane protein 2C)
- KCNQ1 (potassium voltage-gated channel subfamily Q member 1)
- KIAA0319L (KIAA0319 like)
- KLC4 (kinesin light chain 4)
- KLHDC7A (kelch domain containing 7A)
- KLHDC8A (kelch domain containing 8A)
- LARGE2 (LARGE xylosyl- and glucuronyltransferase 2)
- LCN2 (lipocalin 2)
- LEFTY1 (left-right determination factor 1)
- LLGL2 (LLGL scribble cell polarity complex component 2)
- LPAR2 (lysophosphatidic acid receptor 2)
- LRRN1 (leucine rich repeat neuronal 1)
- LYPLA2 (lysophospholipase 2)
- MED16 (mediator complex subunit 16)
- MED24 (mediator complex subunit 24)
- MED25 (mediator complex subunit 25)
- MFSD6L (major facilitator superfamily domain containing 6 like)
- MGAT3 (beta-1,4-mannosyl-glycoprotein 4-beta-N-acetylglucosaminyltransferase)
- MYCN (MYCN proto-oncogene, bHLH transcription factor)
- NHERF1 (NHERF family PDZ scaffold protein 1)
- NHERF4 (NHERF family PDZ scaffold protein 4)
- NOS2 (nitric oxide synthase 2)
- NSUN7 (NOP2/Sun RNA methyltransferase family member 7)
- ORMDL3 (ORMDL sphingolipid biosynthesis regulator 3)
- OXER1 (oxoeicosanoid receptor 1)
- PATZ1 (POZ/BTB and AT hook containing zinc finger 1)
- PDE9A (phosphodiesterase 9A)
- PGAP3 (post-GPI attachment to proteins phospholipase 3)
- PITPNM1 (phosphatidylinositol transfer protein membrane associated 1)
- PLEKHB1 (pleckstrin homology domain containing B1)
- PRKCZ (protein kinase C zeta)
- PROM1 (prominin 1)
- PTOV1 (PTOV1 extended AT-hook containing adaptor protein)
- PTP4A3 (protein tyrosine phosphatase 4A3)
- R3HDM4 (R3H domain containing 4)
- RAB11B (RAB11B, member RAS oncogene family)
- RASSF7 (Ras association domain family member 7)
- REC8 (REC8 meiotic cohesin complex component)
- RGL2 (ral guanine nucleotide dissociation stimulator like 2)
- RNF167 (ring finger protein 167)
- RNF44 (ring finger protein 44)
- ROGDI (rogdi atypical leucine zipper)
- SAXO4 (stabilizer of axonemal microtubules 4)
- SCAP (SREBF chaperone)
- SEMA4B (semaphorin 4B)
- SGSM3 (small G protein signaling modulator 3)
- SLC25A29 (solute carrier family 25 member 29)
- SLC44A2 (solute carrier family 44 member 2 (CTL2 blood group))
- SMIM24 (small integral membrane protein 24)
- SPINT1 (serine peptidase inhibitor, Kunitz type 1)
- ST6GAL1 (ST6 beta-galactoside alpha-2,6-sialyltransferase 1)
- TCN2 (transcobalamin 2)
- TJP3 (tight junction protein 3)
- TMEM94 (transmembrane protein 94)
- TOX3 (TOX high mobility group box family member 3)
- TPPP3 (tubulin polymerization promoting protein family member 3)
- TTC9 (tetratricopeptide repeat domain 9)
- UBXN10 (UBX domain protein 10)
- VSIG2 (V-set and immunoglobulin domain containing 2)
- WDR86 (WD repeat domain 86)
- WDTC1 (WD and tetratricopeptide repeats 1)
- WFDC2 (WAP four-disulfide core domain 2)
- YPEL3 (yippee like 3)
- ZDHHC19 (zDHHC palmitoyltransferase 19)
- ZER1 (zyg-11 related cell cycle regulator)
- ZNF853 (zinc finger protein 853)
